Organism: Xenopus tropicalis
Source: Gene Ontology annotations
Aspect: biological process
Evidence codes: IEA electronic annotation

Genes annotated directly: acts upstream of or within, IEA (5):
- alad (aminolevulinate dehydratase)
- uros (uroporphyrinogen III synthase)
- alas2 (5'-aminolevulinate synthase 2)
- hmbs (hydroxymethylbilane synthase)
- alas1 (5'-aminolevulinate synthase 1)

Further genes annotated to more specific terms (10):
atp5if1, cox10, cox15, cpox, fech, flvcr1, ppox, rsad1, tmem14c, urod

GO term: tetrapyrrole biosynthetic process
The chemical reactions and pathways leading to the formation of tetrapyrroles, natural pigments containing four pyrrole rings joined by one-carbon units linking position 2 of one pyrrole ring to position 5 of the next.
Identifier: GO:0033014
Synonyms: tetrapyrrole anabolism; tetrapyrrole biosynthesis; tetrapyrrole formation; tetrapyrrole synthesis
Parent terms: is a biosynthetic process; is a tetrapyrrole metabolic process
Child terms with annotated genes: porphyrin-containing compound biosynthetic process (15)
